GO term: host-mediated suppression of viral transcription
Species: Macaca mulatta
Database: Gene Ontology annotations
Description: A process in which a host organism interferes with, inhibits or disrupts viral transcription.
Identifier: GO:0043922
Synonyms: negative regulation by host of viral transcription; negative regulation of viral transcription by host
Parent terms: is a host-mediated perturbation of viral transcription; is a host-mediated suppression of viral proces
Aspect: biological process
Evidence codes: IEA electronic annotation; ISS sequence or structural similarity

Genes annotated directly (2):
- CCL3 (chemokine (C-C motif) ligand 3): involved in, ISS
- HMGA2 (high mobility group AT-hook 2): involved in, ISS

Genes annotated directly: involved in, IEA (8):
JUN ZNF639 CCL5 TFAP4 POU2F3 REST INPP5K TARDBP
